GO term: aldehyde dehydrogenase [NAD(P)+] activity
Species: Gallus gallus
Database: Gene Ontology annotations
Description: Catalysis of the reaction: an aldehyde + NAD(P)+ + H2O = an acid + NAD(P)H + H+.
Identifier: GO:0004030
Parent terms: is a oxidoreductase activity, acting on the aldehyde or oxo group of donors, NAD or NADP as acceptor
Child terms with annotated genes: aldehyde dehydrogenase (NAD+) activity (14); L-aminoadipate-semialdehyde dehydrogenase [NAD(P)+] activity (1)
Aspect: molecular function
Evidence codes: IEA electronic annotation

Genes annotated directly (1):
- ALDH1A3 (aldehyde dehydrogenase 1 family member A3): enables, IEA

Further genes annotated to more specific terms (13):
A0A8V0ZCC3, ALDH1A1, ALDH1A2, ALDH1L2, ALDH2, ALDH3A2, ALDH3B1, ALDH3B2, ALDH4A1, ALDH5A1, ALDH7A1, ALDH8A1, ALDH9A1
